Regulator (lncRNA or gene): AP2ª├
Species: Homo sapiens
Database: LncTarD

Positively regulated targets (1):
- LINC00511 (long independently transcribed non-coding RNA 511): Pre-eclampsia, transcriptional regulation, cell invasion(-); PMID 31542614
